Compound: Staurosporine, Streptomyces sp.
Species: Homo sapiens
Database: DSigDB
Evidence: kinase inhibitor profiling, RBC panel

Targets (197):
- ABL2: 5.25% of control activity at 0.5uM
- AKT1: 7.49% of control activity at 0.5uM
- AKT2: 5.51% of control activity at 0.5uM
- AKT3 (AKT serine/threonine kinase 3): 2.97% of control activity at 0.5uM
- ALK: 0.86% of control activity at 0.5uM
- AURKA: 2.43% of control activity at 0.5uM
- AURKB: 4.3% of control activity at 0.5uM
- AURKC: 5.21% of control activity at 0.5uM
- AXL: 13.27% of control activity at 0.5uM
- BLK (BLK proto-oncogene, Src family tyrosine kinase): 1.57% of control activity at 0.5uM
- BMX: 6.22% of control activity at 0.5uM
- BRSK1: 0.52% of control activity at 0.5uM
- BRSK2: 3.53% of control activity at 0.5uM
- BTK: 7.82% of control activity at 0.5uM
- CAMK1: 2.22% of control activity at 0.5uM
- CAMK1D: 0.89% of control activity at 0.5uM
- CAMK1G: 4.71% of control activity at 0.5uM
- CAMK2A: 0.47% of control activity at 0.5uM
- CAMK2B (calcium/calmodulin dependent protein kinase II beta): 1.64% of control activity at 0.5uM
- CAMK2D: 3.05% of control activity at 0.5uM
- CAMK2G: 0.7% of control activity at 0.5uM
- CAMKK1: -3.13% of control activity at 0.5uM
- CAMKK2: 0.24% of control activity at 0.5uM
- CDC42BPA: 1.75% of control activity at 0.5uM
- CDC42BPB (CDC42 binding protein kinase beta): 1.99% of control activity at 0.5uM
- CDK1: 2.7% of control activity at 0.5uM; 10.22% of control activity at 0.5uM
- CDK2: 0.25% of control activity at 0.5uM; 8.5% of control activity at 0.5uM
- CDK3: 8.24% of control activity at 0.5uM
- CDK4: 5.05% of control activity at 0.5uM
- CDK5: 2.78% of control activity at 0.5uM; 1.92% of control activity at 0.5uM
- CDK6: 11.71% of control activity at 0.5uM; 1.02% of control activity at 0.5uM
- CDK9: 1.38% of control activity at 0.5uM; 9.24% of control activity at 0.5uM
- CHEK1: 1.63% of control activity at 0.5uM
- CHEK2: 1.33% of control activity at 0.5uM
- CLK1: 11.88% of control activity at 0.5uM
- CLK2: 3.71% of control activity at 0.5uM
- CLK4 (CDC like kinase 4): 6.62% of control activity at 0.5uM
- CSF1R: 1.76% of control activity at 0.5uM
- CSK: 8.01% of control activity at 0.5uM
- DAPK1: 3.55% of control activity at 0.5uM
- DAPK2 (death associated protein kinase 2): 4.07% of control activity at 0.5uM
- DAPK3: 1.91% of control activity at 0.5uM
- DCLK2: 11.03% of control activity at 0.5uM
- DDR2: 3.83% of control activity at 0.5uM
- DMPK: 4.83% of control activity at 0.5uM
- DYRK1A: 4.6% of control activity at 0.5uM
- DYRK1B: 0.85% of control activity at 0.5uM
- EPHA3: 13.99% of control activity at 0.5uM
- EPHA4: 6.7% of control activity at 0.5uM
- EPHA5: 9.28% of control activity at 0.5uM
- EPHA6: 5.57% of control activity at 0.5uM
- EPHA7 (EPH receptor A7): 11.52% of control activity at 0.5uM
- EPHB1: 11.97% of control activity at 0.5uM
- FER (FER tyrosine kinase): 0.82% of control activity at 0.5uM
- FES: 4.11% of control activity at 0.5uM
- FGFR1: 1.71% of control activity at 0.5uM
- FGFR2: 3.25% of control activity at 0.5uM
- FGFR3: 3.69% of control activity at 0.5uM
- FGR: 0.27% of control activity at 0.5uM
- FLT1: 7.88% of control activity at 0.5uM
- FLT3: 1.12% of control activity at 0.5uM
- FLT4 (fms related receptor tyrosine kinase 4): 4.29% of control activity at 0.5uM
- FRK: 5.5% of control activity at 0.5uM
- FYN: 3.59% of control activity at 0.5uM
- GRK6: 7.36% of control activity at 0.5uM
- GRK7: 0.74% of control activity at 0.5uM
- GSK3A: 5.78% of control activity at 0.5uM
- GSK3B: 4.4% of control activity at 0.5uM
- HASPIN: 6.94% of control activity at 0.5uM
- HCK: 3.26% of control activity at 0.5uM
- IGF1R: 14.78% of control activity at 0.5uM
- IKBKE: 0.3% of control activity at 0.5uM
- INSR: 3.14% of control activity at 0.5uM
- INSRR: 1.71% of control activity at 0.5uM
- IRAK1: 7.47% of control activity at 0.5uM
- IRAK4: 3.46% of control activity at 0.5uM
- ITK: 2.89% of control activity at 0.5uM
- JAK1: 2.07% of control activity at 0.5uM
- JAK2: 1.85% of control activity at 0.5uM
- JAK3: 0.74% of control activity at 0.5uM
- KDR: 4.46% of control activity at 0.5uM
- KIT: 8.67% of control activity at 0.5uM
- LCK: 1.84% of control activity at 0.5uM
- LIMK1: 5.51% of control activity at 0.5uM
- LRRK2: 1.01% of control activity at 0.5uM
- LTK: 0.54% of control activity at 0.5uM
- LYN: 1.18% of control activity at 0.5uM; 5.72% of control activity at 0.5uM
- MAP2K1: 3.83% of control activity at 0.5uM
- MAP2K2: 8.43% of control activity at 0.5uM
- MAP3K10: 3.26% of control activity at 0.5uM
- MAP3K11: 1.09% of control activity at 0.5uM
- MAP3K2 (mitogen-activated protein kinase kinase kinase 2): 1.25% of control activity at 0.5uM
- MAP3K3: 5.41% of control activity at 0.5uM
- MAP3K5: 4.72% of control activity at 0.5uM
- MAP3K7: 7.96% of control activity at 0.5uM
- MAP3K9: 7.1% of control activity at 0.5uM
- MAP4K2: 0.53% of control activity at 0.5uM
- MAP4K4: 1.91% of control activity at 0.5uM
- MAP4K5 (mitogen-activated protein kinase kinase kinase kinase 5): 0.46% of control activity at 0.5uM
- MARK1: 0.21% of control activity at 0.5uM
- MARK2: 0.02% of control activity at 0.5uM
- MARK3: 0.72% of control activity at 0.5uM
- MARK4: -0.01% of control activity at 0.5uM
- MELK: 0.97% of control activity at 0.5uM
- MERTK: 2.63% of control activity at 0.5uM
- MINK1: 1.57% of control activity at 0.5uM
- MKNK2: 5.0% of control activity at 0.5uM
- MUSK: 12.21% of control activity at 0.5uM
- MYLK: 2.18% of control activity at 0.5uM
- MYLK2: 7.59% of control activity at 0.5uM
- MYO3B: 2.77% of control activity at 0.5uM
- NEK1: 3.99% of control activity at 0.5uM
- NTRK1: 0.77% of control activity at 0.5uM
- NTRK2: 0.37% of control activity at 0.5uM
- NTRK3 (neurotrophic receptor tyrosine kinase 3): 0.99% of control activity at 0.5uM
- NUAK1: 1.59% of control activity at 0.5uM
- OXSR1: 14.2% of control activity at 0.5uM
- PAK1: 1.59% of control activity at 0.5uM
- PAK2: 0.68% of control activity at 0.5uM
- PAK3: 2.37% of control activity at 0.5uM
- PAK4: 4.95% of control activity at 0.5uM
- PAK5: 2.34% of control activity at 0.5uM
- PAK6: 4.74% of control activity at 0.5uM
- PASK: 3.74% of control activity at 0.5uM
- PDGFRA: 2.11% of control activity at 0.5uM
- PDGFRB: 2.28% of control activity at 0.5uM
- PDK1: 4.41% of control activity at 0.5uM
- PHKG1: 1.43% of control activity at 0.5uM
- PHKG2: 3.42% of control activity at 0.5uM
- PIM1: 1.47% of control activity at 0.5uM
- PIM2: 10.4% of control activity at 0.5uM
- PIM3: 0.63% of control activity at 0.5uM
- PKN1: 0.15% of control activity at 0.5uM
- PKN2: 2.96% of control activity at 0.5uM
- PNCK: 4.82% of control activity at 0.5uM
- PRKACA: 1.93% of control activity at 0.5uM
- PRKACG: 3.05% of control activity at 0.5uM
- PRKCA: 1.23% of control activity at 0.5uM
- PRKCB (protein kinase C beta): 4.13% of control activity at 0.5uM; 3.03% of control activity at 0.5uM
- PRKCD: 5.61% of control activity at 0.5uM
- PRKCE: 0.8% of control activity at 0.5uM
- PRKCG: -3.22% of control activity at 0.5uM
- PRKCH: 0.41% of control activity at 0.5uM
- PRKCI: 4.59% of control activity at 0.5uM
- PRKCQ: 2.81% of control activity at 0.5uM
- PRKD1: 1.42% of control activity at 0.5uM
- PRKD2: 1.0% of control activity at 0.5uM
- PRKD3: 0.98% of control activity at 0.5uM
- PRKG1: 5.01% of control activity at 0.5uM; 3.31% of control activity at 0.5uM
- PRKG2: 7.12% of control activity at 0.5uM
- PRKX (protein kinase cAMP-dependent X-linked catalytic subunit): 3.5% of control activity at 0.5uM
- PTK2: 4.34% of control activity at 0.5uM
- PTK2B: 2.71% of control activity at 0.5uM
- RET: 0.64% of control activity at 0.5uM
- ROCK1: 0.61% of control activity at 0.5uM
- ROCK2: 0.72% of control activity at 0.5uM
- ROS1: 0.86% of control activity at 0.5uM
- RPS6KA1: 3.52% of control activity at 0.5uM
- RPS6KA2: 1.61% of control activity at 0.5uM
- RPS6KA3: -1.27% of control activity at 0.5uM
- RPS6KA4: 6.74% of control activity at 0.5uM
- RPS6KA5: 1.24% of control activity at 0.5uM
- RPS6KA6: 1.67% of control activity at 0.5uM
- RPS6KB1: 0.14% of control activity at 0.5uM
- RPS6KB2: 4.7% of control activity at 0.5uM
- SGK1: 8.59% of control activity at 0.5uM
- SGK2: 7.77% of control activity at 0.5uM
- SIK2 (salt inducible kinase 2): 0.14% of control activity at 0.5uM
- SLK: 1.83% of control activity at 0.5uM
- SRC: 1.46% of control activity at 0.5uM
- STK10: 0.28% of control activity at 0.5uM
- STK17A (serine/threonine kinase 17a): 3.12% of control activity at 0.5uM
- STK24: 1.6% of control activity at 0.5uM
- STK25: 3.22% of control activity at 0.5uM
- STK26: 4.43% of control activity at 0.5uM
- STK3: 1.11% of control activity at 0.5uM
- STK33: 10.67% of control activity at 0.5uM
- STK38: 10.02% of control activity at 0.5uM
- STK39: 8.0% of control activity at 0.5uM
- STK4: -0.2% of control activity at 0.5uM
- SYK: 4.66% of control activity at 0.5uM
- TAOK1: 0.93% of control activity at 0.5uM
- TAOK2: 1.02% of control activity at 0.5uM
- TAOK3: 2.11% of control activity at 0.5uM
- TBK1: -0.46% of control activity at 0.5uM
- TLK2: 2.83% of control activity at 0.5uM
- TNK2: 2.17% of control activity at 0.5uM
- TSSK1B: 1.0% of control activity at 0.5uM
- TSSK2: 1.18% of control activity at 0.5uM
- TXK: 7.33% of control activity at 0.5uM
- TYK2: 1.85% of control activity at 0.5uM
- TYRO3: 7.27% of control activity at 0.5uM
- ULK1: 3.27% of control activity at 0.5uM
- ULK2 (unc-51 like autophagy activating kinase 2): 2.7% of control activity at 0.5uM
- ULK3: 1.82% of control activity at 0.5uM
- YES1: 4.48% of control activity at 0.5uM
- ZAP70 (zeta chain of T cell receptor associated protein kinase 70): 5.36% of control activity at 0.5uM
